vesicle membrane (GO:0012506)
Mus musculus, miEAA, GO Annotations indirect mature

microRNAs (80):
- mmu-miR-466f-3p
- mmu-miR-876-5p
- mmu-miR-466k
- mmu-miR-1187
- mmu-miR-669m-5p
- mmu-miR-24-3p
- mmu-miR-10a-5p
- mmu-miR-7b-5p
- mmu-miR-488-3p
- mmu-miR-3470b
- mmu-miR-3089-5p
- mmu-miR-758-3p
- mmu-miR-665-3p
- mmu-miR-410-3p
- mmu-miR-340-5p
- mmu-miR-181a-5p
- mmu-miR-129-5p
- mmu-miR-3087-3p
- mmu-miR-339-5p
- mmu-miR-467f
- mmu-miR-15a-5p
- mmu-miR-122-5p
- mmu-miR-9-5p
- mmu-miR-466i-5p
- mmu-miR-301b-3p
- mmu-miR-329-3p
- mmu-miR-466m-3p
- mmu-miR-466m-5p
- mmu-miR-34b-5p
- mmu-miR-3062-5p
- mmu-miR-706
- mmu-miR-1a-3p
- mmu-miR-362-3p
- mmu-miR-146a-5p
- mmu-miR-1195
- mmu-miR-29a-3p
- mmu-miR-511-3p
- mmu-miR-149-5p
- mmu-miR-17-5p
- mmu-miR-374b-5p
- mmu-miR-466p-5p
- mmu-miR-206-3p
- mmu-miR-3971
- mmu-miR-19b-3p
- mmu-let-7b-5p
- mmu-miR-324-3p
- mmu-miR-450b-5p
- mmu-miR-804
- mmu-miR-327
- mmu-miR-466i-3p
- mmu-miR-664-3p
- mmu-miR-669f-3p
- mmu-miR-466o-3p
- mmu-miR-124-3p
- mmu-miR-344e-3p
- mmu-miR-181d-5p
- mmu-miR-466n-5p
- mmu-miR-344d-3p
- mmu-miR-466a-5p
- mmu-miR-709
- mmu-miR-5135
- mmu-miR-30e-5p
- mmu-miR-298-5p
- mmu-miR-466j
- mmu-miR-335-3p
- mmu-miR-466l-5p
- mmu-miR-363-5p
- mmu-miR-210-3p
- mmu-miR-181c-5p
- mmu-miR-425-5p
- mmu-miR-10b-5p
- mmu-miR-223-3p
- mmu-miR-1198-5p
- mmu-miR-466h-5p
- mmu-miR-181b-5p
- mmu-miR-362-5p
- mmu-miR-384-3p
- mmu-miR-466d-5p
- mmu-miR-466e-5p
- mmu-miR-369-3p
